Organism: Caenorhabditis elegans
Source: WormEnrichr library Anatomic Associations WormBase 2018
Set type: genes associated with an anatomical structure

Genes (69):
alg-1 alx-1 apr-1 atg-4.1 bar-1 cdf-1 ceh-20 cki-1 cki-2 dab-1 daf-12 ddb-1 dep-1 dpy-22 dre-1 ect-2 egl-17 egl-18 eor-1 eor-2 eps-8 evl-20 gon-14 lag-2 let-23
let-418 let-502 let-60 let-7 let-765 lin-11 lin-12 lin-25 lin-31 lin-35 lin-36 lin-39 lin-4 lin-53 lip-1 mab-5 mir-48 mir-61 mir-84 nhr-25 osm-11 pak-1 plx-1 pry-1 puf-8
ref-2 sel-1 sel-2 sel-8 sem-4 sem-5 set-1 set-16 set-2 smo-1 smp-1 sop-3 sur-2 sur-5 trr-1 unc-62 vav-1 vrk-1 wdr-5.1

Gene set: P7.p hermaphrodite(WBbt:0008129)
